# regulation of type B pancreatic cell proliferation

Organism: Sus scrofa
Source: Gene Ontology annotations
Aspect: biological process
Evidence codes: IEA electronic annotation

Any process that modulates the frequency, rate or extent of type B pancreatic cell proliferation.

Genes annotated directly (2):
- NR1D1 (nuclear receptor subfamily 1 group D member 1): involved in, IEA
- SGPP2 (sphingosine-1-phosphate phosphatase 2): involved in, IEA

Further genes annotated to more specific terms (2):
PTPRN, NUPR1

Identifier: GO:0061469
Parent terms: is a regulation of epithelial cell proliferation
Regulates: regulates type B pancreatic cell proliferation
Child terms with annotated genes: negative regulation of type B pancreatic cell proliferation (1); positive regulation of type B pancreatic cell proliferation (1)
